Organism: Homo sapiens
Source: Alliance of Genome Resources disease annotations
Evidence codes: IAGP association of genotype and phenotype; IEA electronic annotation; IEP expression pattern

Associated genes (43):
- ADIPOQ (adiponectin, C1Q and collagen domain containing): marker, IEP PMID:16115302
- ADIPOR2 (adiponectin receptor 2): marker via orthology, IEA based on Adipor2 (Rno)
- ADRA2A (adrenoceptor alpha 2A): marker, IEP PMID:30009772
- ALDH2 (aldehyde dehydrogenase 2 family member): implicated, IAGP PMID:29063269 | implicated via orthology, IEA based on Aldh2 (Rno)
- AR (androgen receptor): marker via orthology, IEA based on Ar (Rno)
- ARRB2 (arrestin beta 2): marker, IEP PMID:33871024
- BHMT (betaine--homocysteine S-methyltransferase): marker via orthology, IEA based on Bhmt (Rno)
- BIRC3 (baculoviral IAP repeat containing 3): marker, IEP PMID:29307797
- C3 (complement C3): marker via orthology, IEA based on C3 (Rno)
- CA3 (carbonic anhydrase 3): marker via orthology, IEA based on Ca3 (Rno)
- CD14 (CD14 molecule): marker via orthology, IEA based on Cd14 (Rno)
- CD68 (CD68 molecule): marker via orthology, IEA based on Cd68 (Rno)
- CPT1A (carnitine palmitoyltransferase 1A): marker via orthology, IEA based on Cpt1a (Rno)
- CRP (C-reactive protein): marker via orthology, IEA based on Crp (Rno)
- CTSB (cathepsin B): marker via orthology, IEA based on Ctsb (Rno)
- FKBP5 (FKBP prolyl isomerase 5): marker, IEP PMID:33710653
- FOXO1 (forkhead box O1): marker, IEP PMID:30009772
- HAMP (hepcidin antimicrobial peptide): marker via orthology, IEA based on Hamp (Rno)
- HMGCR (3-hydroxy-3-methylglutaryl-CoA reductase): marker via orthology, IEA based on Hmgcr (Rno)
- KLF5 (KLF transcription factor 5): marker via orthology, IEA based on Klf5 (Rno)
- LBP (lipopolysaccharide binding protein): marker via orthology, IEA based on Lbp (Rno)
- LDLR (low density lipoprotein receptor): marker via orthology, IEA based on Ldlr (Rno) | marker, IEP PMID:20028367
- NR1H3 (nuclear receptor subfamily 1 group H member 3): implicated via orthology, IEA based on Nr1h3 (Rno) | marker via orthology, IEA based on Nr1h3 (Rno)
- OCLN (occludin): marker via orthology, IEA based on Ocln (Rno)
- PEMT (phosphatidylethanolamine N-methyltransferase): marker via orthology, IEA based on Pemt (Rno)
- PPARGC1A (PPARG coactivator 1 alpha): marker via orthology, IEA based on Ppargc1a (Rno)
- PPARGC1B (PPARG coactivator 1 beta): marker via orthology, IEA based on Ppargc1b (Rno)
- RELA (RELA proto-oncogene, NF-kB subunit): marker via orthology, IEA based on Rela (Rno)
- REN (renin): marker via orthology, IEA based on Ren (Rno)
- SCARB1 (scavenger receptor class B member 1): marker via orthology, IEA based on Scarb1 (Rno)
- SERPINE1 (serpin family E member 1): marker via orthology, IEA based on Serpine1 (Rno)
- SERPINF1 (serpin family F member 1): marker via orthology, IEA based on Serpinf1 (Rno)
- SOD2 (superoxide dismutase 2): marker via orthology, IEA based on Sod2 (Rno)
- SREBF1 (sterol regulatory element binding transcription factor 1): marker via orthology, IEA based on Srebf1 (Rno)
- SREBF2 (sterol regulatory element binding transcription factor 2): marker via orthology, IEA based on Srebf2 (Rno)
- STAT1 (signal transducer and activator of transcription 1): marker via orthology, IEA based on Stat4 (Rno)
- STAT4 (signal transducer and activator of transcription 4): marker via orthology, IEA based on Stat4 (Rno)
- TGFB1 (transforming growth factor beta 1): marker via orthology, IEA based on Tgfb1 (Rno)
- TJP1 (tight junction protein 1): marker via orthology, IEA based on Tjp1 (Rno)
- TLR2 (toll like receptor 2): marker via orthology, IEA based on Tlr2 (Rno)
- TLR4 (toll like receptor 4): marker via orthology, IEA based on Tlr4 (Rno)
- TNF (tumor necrosis factor): marker via orthology, IEA based on Tnf (Rno) | implicated, IAGP PMID:9214463
- UBD (ubiquitin like modifier D): marker, IEP PMID:30009772

Disease: metabolic dysfunction and alcohol associated liver disease
A steatotic liver disease characterized by at least one of five specified cardiometabolic risk factors and elevated alcohol consumption. This disease is distinguished from MASLD by increased alcohol consumption and from ALD by the evidence of one or more of the specified cardiometabolic risk factors. The five cardiometabolic risk factors are: (1) higher than normal body mass index or waist circumference; (2) higher than normal serum glucose or glycated hemoglobin level, or type 2 diabetes; (3) higher than normal blood pressure or hypertensive treatment; (4) higher than normal plasma triglycerides or lipid lowering treatment; and (5) lower than normal plasma high-density lipoprotein cholesterol.
Identifier: DOID:0070508
Synonyms: Alcoholic Fatty Liver; alcoholic steatohepatitis; metabolic dysfunction and alcohol related liver disease; MetALD
Parent terms: is a alcohol-associated liver disease; is a steatotic liver disease
